Organism: Homo sapiens
Source: MSigDB 2026.2.Hs, BioCarta pathways

Members (24):
- ATF1 (activating transcription factor 1)
- CASP2 (caspase 2)
- CHUK (component of inhibitor of nuclear factor kappa B kinase complex)
- CRADD (CARD and death domain containing adaptor protein)
- IKBKB (inhibitor of nuclear factor kappa B kinase subunit beta)
- IKBKG (inhibitor of nuclear factor kappa B kinase regulatory subunit gamma)
- JUN (Jun proto-oncogene, AP-1 transcription factor subunit)
- MAP2K3 (mitogen-activated protein kinase kinase 3)
- MAP2K4 (mitogen-activated protein kinase kinase 4)
- MAP2K6 (mitogen-activated protein kinase kinase 6)
- MAP3K1 (mitogen-activated protein kinase kinase kinase 1)
- MAP3K14 (mitogen-activated protein kinase kinase kinase 14)
- MAP4K2 (mitogen-activated protein kinase kinase kinase kinase 2)
- MAPK14 (mitogen-activated protein kinase 14)
- MAPK8 (mitogen-activated protein kinase 8)
- NFKB1 (nuclear factor kappa B subunit 1)
- NFKBIA (NFKB inhibitor alpha)
- RELA (RELA proto-oncogene, NF-kB subunit)
- RIPK1 (receptor interacting serine/threonine kinase 1)
- TANK (TRAF family member associated NFKB activator)
- TNF (tumor necrosis factor)
- TNFRSF1A (TNF receptor superfamily member 1A)
- TRADD (TNFRSF1A associated via death domain)
- TRAF2 (TNF receptor associated factor 2)

Gene list: BIOCARTA_STRESS_PATHWAY
TNF/Stress Related Signaling. TNF acts on several different signaling pathways through two cell surface receptors, TNFR1 and TNFR2 to regulate apoptotic pathways, NF-kB activation of inflammation, and activate stress-activated protein kinases (SAPKs). Interaction of TNFR1 with TRADD leads to activation of NF-kB and apoptosis pathways, while interaction with TRAF2 has generally been thought to be involved in stress kinase and NF-kB activation but is not required for TNF to induce apoptosis. Activation of NF-kB is mediated by TRAF2 through the NIK kinase and also by RIP but the observation that TNF activates NF-kB in mice lacking TRAF2 indicates that TRAF-2 does not play an essential role in this process. Stress-activated protein kinases, also called JNKs, are a family of map kinases activated by cellular stress and inflammatory signals. Binding of TNF to the TNFR1 receptor activates the germinal center kinase (GCK) through the TNF adaptor Traf2, activating the map kinase MEKK1. Both GCK and MEKK1 interact with Traf2, and GCK is required for MEKK1 activation by TNF, but GCK kinase activity does not appear to be required for MEKK1 activation. Instead, GCK activates MEKK1 by causing MEKK1 oligomerization and autophosphorylation. Tank increases the affinity of Traf2 for GCK to increase Map kinase activation by TNF. Once activated, MEKK1 stands at the top of a map kinase pathways leading to transcriptional regulation, including JNK phosphorylation of c-Jun to stimulate transcriptional activation by AP-1, a heterodimer of c-jun and fos or ATF proteins. The activation of the p38 Map kinase also contributes to AP-1 activation leading to the transcriptional activation of many stress and growth related genes. RIP has been suggested as a component of the p38 pathway in addition to playing a role in NF-kB activation. MEKK1 knockout mice support the role of MEKK1 in JNK activation in some cells but did not support MEKK1 dependent activation of NF-kB. Alternative redundant mechanisms may obscure the role of MEKK1 in NF-kB mechanisms. TNF activation of stress kinase pathways and downstream transcription factors may help to modulate the apoptotic pathways also activated by TNF.
